Vasopressin-regulated water reabsorption
Homo sapiens, miEAA, KEGG mature

microRNAs (1032):
hsa-let-7a-2-3p, hsa-let-7a-3p, hsa-let-7a-5p, hsa-let-7b-3p, hsa-let-7b-5p, hsa-let-7c-3p, hsa-let-7c-5p, hsa-let-7d-5p, hsa-let-7e-5p, hsa-let-7f-1-3p, hsa-let-7f-2-3p, hsa-let-7f-5p, hsa-let-7g-3p, hsa-miR-1-3p, hsa-miR-100-5p, hsa-miR-101-3p, hsa-miR-103a-3p, hsa-miR-105-5p, hsa-miR-106a-5p, hsa-miR-106b-5p, hsa-miR-10a-5p, hsa-miR-10b-5p, hsa-miR-1179, hsa-miR-1182, hsa-miR-1183,
hsa-miR-1185-1-3p, hsa-miR-1185-2-3p, hsa-miR-1204, hsa-miR-1205, hsa-miR-1206, hsa-miR-122-5p, hsa-miR-1224-3p, hsa-miR-1224-5p, hsa-miR-1225-3p, hsa-miR-1226-5p, hsa-miR-122b-5p, hsa-miR-1234-3p, hsa-miR-1236-3p, hsa-miR-1236-5p, hsa-miR-1237-5p, hsa-miR-124-3p, hsa-miR-1246, hsa-miR-1249-5p, hsa-miR-1250-3p, hsa-miR-1251-5p, hsa-miR-1252-3p, hsa-miR-1257, hsa-miR-125a-3p, hsa-miR-125a-5p, hsa-miR-125b-5p,
hsa-miR-1264, hsa-miR-1266-5p, hsa-miR-1267, hsa-miR-1270, hsa-miR-1273h-3p, hsa-miR-1273h-5p, hsa-miR-1275, hsa-miR-1277-5p, hsa-miR-1279, hsa-miR-128-1-5p, hsa-miR-128-2-5p, hsa-miR-128-3p, hsa-miR-1285-3p, hsa-miR-1285-5p, hsa-miR-1286, hsa-miR-1289, hsa-miR-129-5p, hsa-miR-1293, hsa-miR-1295b-3p, hsa-miR-1296-5p, hsa-miR-1299, hsa-miR-1301-3p, hsa-miR-1305, hsa-miR-130a-3p, hsa-miR-130a-5p,
hsa-miR-130b-3p, hsa-miR-130b-5p, hsa-miR-132-3p, hsa-miR-132-5p, hsa-miR-1321, hsa-miR-133a-3p, hsa-miR-133b, hsa-miR-1343-3p, hsa-miR-1343-5p, hsa-miR-136-5p, hsa-miR-139-3p, hsa-miR-142-3p, hsa-miR-143-3p, hsa-miR-143-5p, hsa-miR-144-3p, hsa-miR-1468-3p, hsa-miR-1470, hsa-miR-147a, hsa-miR-148a-3p, hsa-miR-149-3p, hsa-miR-149-5p, hsa-miR-150-5p, hsa-miR-151a-5p, hsa-miR-151b, hsa-miR-1538,
hsa-miR-154-5p, hsa-miR-155-3p, hsa-miR-155-5p, hsa-miR-15a-5p, hsa-miR-15b-3p, hsa-miR-15b-5p, hsa-miR-16-5p, hsa-miR-17-3p, hsa-miR-17-5p, hsa-miR-181a-2-3p, hsa-miR-181a-3p, hsa-miR-181a-5p, hsa-miR-181b-5p, hsa-miR-181c-3p, hsa-miR-181c-5p, hsa-miR-181d-5p, hsa-miR-182-5p, hsa-miR-1827, hsa-miR-183-3p, hsa-miR-183-5p, hsa-miR-184, hsa-miR-185-3p, hsa-miR-185-5p, hsa-miR-186-3p, hsa-miR-186-5p,
hsa-miR-188-3p, hsa-miR-18a-3p, hsa-miR-18a-5p, hsa-miR-18b-5p, hsa-miR-1908-5p, hsa-miR-1909-3p, hsa-miR-190a-3p, hsa-miR-1910-3p, hsa-miR-1913, hsa-miR-1914-3p, hsa-miR-192-3p, hsa-miR-192-5p, hsa-miR-193a-3p, hsa-miR-193b-3p, hsa-miR-194-3p, hsa-miR-195-5p, hsa-miR-196a-5p, hsa-miR-196b-5p, hsa-miR-1976, hsa-miR-199a-3p, hsa-miR-199b-3p, hsa-miR-19a-3p, hsa-miR-19b-3p, hsa-miR-200b-3p, hsa-miR-200c-3p,
hsa-miR-203a-3p, hsa-miR-203a-5p, hsa-miR-204-5p, hsa-miR-205-5p, hsa-miR-206, hsa-miR-208a-3p, hsa-miR-208b-3p, hsa-miR-20a-5p, hsa-miR-20b-5p, hsa-miR-21-5p, hsa-miR-211-3p, hsa-miR-211-5p, hsa-miR-2115-5p, hsa-miR-212-3p, hsa-miR-212-5p, hsa-miR-214-3p, hsa-miR-214-5p, hsa-miR-215-5p, hsa-miR-216a-3p, hsa-miR-216b-3p, hsa-miR-217-5p, hsa-miR-218-2-3p, hsa-miR-218-5p, hsa-miR-219b-5p, hsa-miR-22-3p,
hsa-miR-221-3p, hsa-miR-221-5p, hsa-miR-224-3p, hsa-miR-2277-3p, hsa-miR-2278, hsa-miR-23a-3p, hsa-miR-23a-5p, hsa-miR-23b-3p, hsa-miR-23b-5p, hsa-miR-23c, hsa-miR-24-3p, hsa-miR-2467-3p, hsa-miR-2467-5p, hsa-miR-25-3p, hsa-miR-25-5p, hsa-miR-2681-3p, hsa-miR-26a-5p, hsa-miR-26b-5p, hsa-miR-27a-3p, hsa-miR-27b-3p, hsa-miR-2861, hsa-miR-297, hsa-miR-298, hsa-miR-299-5p, hsa-miR-29a-5p,
hsa-miR-29b-2-5p, hsa-miR-29b-3p, hsa-miR-29c-3p, hsa-miR-29c-5p, hsa-miR-300, hsa-miR-301a-3p, hsa-miR-301b-3p, hsa-miR-302a-3p, hsa-miR-302b-3p, hsa-miR-302c-3p, hsa-miR-302d-3p, hsa-miR-302e, hsa-miR-302f, hsa-miR-3064-3p, hsa-miR-3064-5p, hsa-miR-3065-3p, hsa-miR-30a-5p, hsa-miR-30b-3p, hsa-miR-30b-5p, hsa-miR-30c-1-3p, hsa-miR-30c-2-3p, hsa-miR-30c-5p, hsa-miR-30d-5p, hsa-miR-30e-5p, hsa-miR-31-5p,
hsa-miR-3116, hsa-miR-3117-3p, hsa-miR-3120-3p, hsa-miR-3122, hsa-miR-3125, hsa-miR-3126-5p, hsa-miR-3127-5p, hsa-miR-3129-3p, hsa-miR-3129-5p, hsa-miR-3130-3p, hsa-miR-3136-3p, hsa-miR-3145-5p, hsa-miR-3148, hsa-miR-3150a-3p, hsa-miR-3150a-5p, hsa-miR-3150b-5p, hsa-miR-3152-3p, hsa-miR-3152-5p, hsa-miR-3159, hsa-miR-3160-3p, hsa-miR-3160-5p, hsa-miR-3162-3p, hsa-miR-3163, hsa-miR-3164, hsa-miR-3165,
hsa-miR-3166, hsa-miR-3169, hsa-miR-3170, hsa-miR-3175, hsa-miR-3177-3p, hsa-miR-3178, hsa-miR-3180, hsa-miR-3180-3p, hsa-miR-3180-5p, hsa-miR-3183, hsa-miR-3184-5p, hsa-miR-3187-5p, hsa-miR-3188, hsa-miR-3189-3p, hsa-miR-3189-5p, hsa-miR-3190-5p, hsa-miR-3191-3p, hsa-miR-3194-3p, hsa-miR-3196, hsa-miR-3198, hsa-miR-3199, hsa-miR-32-3p, hsa-miR-32-5p, hsa-miR-3201, hsa-miR-320a-3p,
hsa-miR-320b, hsa-miR-320c, hsa-miR-320d, hsa-miR-320e, hsa-miR-323b-3p, hsa-miR-324-3p, hsa-miR-328-3p, hsa-miR-328-5p, hsa-miR-330-5p, hsa-miR-331-3p, hsa-miR-335-3p, hsa-miR-335-5p, hsa-miR-33a-3p, hsa-miR-33a-5p, hsa-miR-33b-5p, hsa-miR-340-3p, hsa-miR-340-5p, hsa-miR-342-5p, hsa-miR-34a-5p, hsa-miR-34b-3p, hsa-miR-34b-5p, hsa-miR-34c-5p, hsa-miR-3606-3p, hsa-miR-3606-5p, hsa-miR-3609,
hsa-miR-361-3p, hsa-miR-361-5p, hsa-miR-3612, hsa-miR-3613-3p, hsa-miR-3614-5p, hsa-miR-3616-5p, hsa-miR-3622a-3p, hsa-miR-3622b-3p, hsa-miR-3622b-5p, hsa-miR-363-3p, hsa-miR-363-5p, hsa-miR-3650, hsa-miR-3652, hsa-miR-3658, hsa-miR-365a-3p, hsa-miR-365a-5p, hsa-miR-365b-5p, hsa-miR-3660, hsa-miR-3664-3p, hsa-miR-3664-5p, hsa-miR-3665, hsa-miR-3666, hsa-miR-3667-3p, hsa-miR-367-3p, hsa-miR-367-5p,
hsa-miR-3671, hsa-miR-3672, hsa-miR-3677-3p, hsa-miR-3678-3p, hsa-miR-3680-5p, hsa-miR-3681-3p, hsa-miR-3685, hsa-miR-3688-5p, hsa-miR-3689a-3p, hsa-miR-3689b-3p, hsa-miR-3689c, hsa-miR-3689d, hsa-miR-3691-5p, hsa-miR-3692-3p, hsa-miR-370-3p, hsa-miR-3714, hsa-miR-371a-5p, hsa-miR-371b-5p, hsa-miR-372-3p, hsa-miR-372-5p, hsa-miR-373-3p, hsa-miR-373-5p, hsa-miR-374a-5p, hsa-miR-374b-3p, hsa-miR-374c-3p,
hsa-miR-375-3p, hsa-miR-376a-3p, hsa-miR-376a-5p, hsa-miR-376b-3p, hsa-miR-377-3p, hsa-miR-377-5p, hsa-miR-378a-3p, hsa-miR-381-3p, hsa-miR-382-5p, hsa-miR-383-3p, hsa-miR-384, hsa-miR-3911, hsa-miR-3912-5p, hsa-miR-3913-5p, hsa-miR-3915, hsa-miR-3916, hsa-miR-3918, hsa-miR-3919, hsa-miR-3924, hsa-miR-3926, hsa-miR-3927-3p, hsa-miR-3928-3p, hsa-miR-3929, hsa-miR-3934-3p, hsa-miR-3937,
hsa-miR-3940-3p, hsa-miR-3943, hsa-miR-3944-5p, hsa-miR-3975, hsa-miR-3977, hsa-miR-3978, hsa-miR-409-3p, hsa-miR-409-5p, hsa-miR-410-3p, hsa-miR-412-3p, hsa-miR-423-5p, hsa-miR-424-5p, hsa-miR-425-3p, hsa-miR-4252, hsa-miR-4257, hsa-miR-4262, hsa-miR-4263, hsa-miR-4265, hsa-miR-4270, hsa-miR-4274, hsa-miR-4275, hsa-miR-4276, hsa-miR-4280, hsa-miR-4282, hsa-miR-4283,
hsa-miR-4284, hsa-miR-4286, hsa-miR-4287, hsa-miR-429, hsa-miR-4290, hsa-miR-4293, hsa-miR-4294, hsa-miR-4295, hsa-miR-4296, hsa-miR-4306, hsa-miR-4309, hsa-miR-431-5p, hsa-miR-4310, hsa-miR-4316, hsa-miR-432-3p, hsa-miR-432-5p, hsa-miR-4322, hsa-miR-4326, hsa-miR-4327, hsa-miR-433-3p, hsa-miR-4418, hsa-miR-4423-5p, hsa-miR-4428, hsa-miR-4429, hsa-miR-4430,
hsa-miR-4432, hsa-miR-4433a-3p, hsa-miR-4435, hsa-miR-4436b-5p, hsa-miR-4437, hsa-miR-4438, hsa-miR-4441, hsa-miR-4443, hsa-miR-4447, hsa-miR-4448, hsa-miR-4452, hsa-miR-4453, hsa-miR-4455, hsa-miR-4466, hsa-miR-4468, hsa-miR-4469, hsa-miR-4472, hsa-miR-4475, hsa-miR-4476, hsa-miR-4478, hsa-miR-4483, hsa-miR-4485-5p, hsa-miR-4487, hsa-miR-4488, hsa-miR-4489,
hsa-miR-4493, hsa-miR-4496, hsa-miR-449a, hsa-miR-449b-5p, hsa-miR-4505, hsa-miR-4506, hsa-miR-4508, hsa-miR-450a-1-3p, hsa-miR-450b-3p, hsa-miR-450b-5p, hsa-miR-4510, hsa-miR-4512, hsa-miR-4514, hsa-miR-4518, hsa-miR-4519, hsa-miR-451a, hsa-miR-4520-2-3p, hsa-miR-4522, hsa-miR-4524a-3p, hsa-miR-4524a-5p, hsa-miR-4524b-3p, hsa-miR-4524b-5p, hsa-miR-4525, hsa-miR-4526, hsa-miR-4534,
hsa-miR-4536-5p, hsa-miR-4538, hsa-miR-4539, hsa-miR-454-3p, hsa-miR-4540, hsa-miR-455-3p, hsa-miR-4635, hsa-miR-4641, hsa-miR-4642, hsa-miR-4643, hsa-miR-4644, hsa-miR-4649-3p, hsa-miR-4650-3p, hsa-miR-4650-5p, hsa-miR-4651, hsa-miR-4653-3p, hsa-miR-4656, hsa-miR-466, hsa-miR-4660, hsa-miR-4664-5p, hsa-miR-4665-5p, hsa-miR-4666a-3p, hsa-miR-4667-3p, hsa-miR-4672, hsa-miR-4674,
hsa-miR-4680-3p, hsa-miR-4683, hsa-miR-4684-5p, hsa-miR-4685-3p, hsa-miR-4687-3p, hsa-miR-4688, hsa-miR-4690-5p, hsa-miR-4691-5p, hsa-miR-4692, hsa-miR-4693-3p, hsa-miR-4695-5p, hsa-miR-4696, hsa-miR-4697-5p, hsa-miR-4698, hsa-miR-4706, hsa-miR-4708-5p, hsa-miR-4709-3p, hsa-miR-4712-3p, hsa-miR-4713-3p, hsa-miR-4713-5p, hsa-miR-4714-3p, hsa-miR-4715-3p, hsa-miR-4716-3p, hsa-miR-4721, hsa-miR-4722-3p,
hsa-miR-4722-5p, hsa-miR-4723-3p, hsa-miR-4723-5p, hsa-miR-4724-5p, hsa-miR-4726-3p, hsa-miR-4728-5p, hsa-miR-4729, hsa-miR-4731-5p, hsa-miR-4734, hsa-miR-4735-3p, hsa-miR-4735-5p, hsa-miR-4738-3p, hsa-miR-4739, hsa-miR-4740-3p, hsa-miR-4742-3p, hsa-miR-4745-3p, hsa-miR-4747-3p, hsa-miR-4747-5p, hsa-miR-4753-3p, hsa-miR-4755-3p, hsa-miR-4756-3p, hsa-miR-4756-5p, hsa-miR-4757-5p, hsa-miR-4758-3p, hsa-miR-4759,
hsa-miR-4760-3p, hsa-miR-4760-5p, hsa-miR-4761-5p, hsa-miR-4763-5p, hsa-miR-4765, hsa-miR-4767, hsa-miR-4768-3p, hsa-miR-4770, hsa-miR-4771, hsa-miR-4772-3p, hsa-miR-4773, hsa-miR-4774-3p, hsa-miR-4779, hsa-miR-4781-3p, hsa-miR-4782-5p, hsa-miR-4783-3p, hsa-miR-4786-5p, hsa-miR-4787-5p, hsa-miR-4789-3p, hsa-miR-4789-5p, hsa-miR-4790-3p, hsa-miR-4791, hsa-miR-4793-5p, hsa-miR-4795-5p, hsa-miR-4796-3p,
hsa-miR-4802-5p, hsa-miR-4803, hsa-miR-483-3p, hsa-miR-484, hsa-miR-485-5p, hsa-miR-486-5p, hsa-miR-493-5p, hsa-miR-495-3p, hsa-miR-496, hsa-miR-497-5p, hsa-miR-499a-5p, hsa-miR-5000-5p, hsa-miR-5002-5p, hsa-miR-5004-5p, hsa-miR-5007-3p, hsa-miR-500a-3p, hsa-miR-500b-3p, hsa-miR-5010-5p, hsa-miR-5011-5p, hsa-miR-502-3p, hsa-miR-503-5p, hsa-miR-5047, hsa-miR-508-5p, hsa-miR-5088-5p, hsa-miR-5089-3p,
hsa-miR-5089-5p, hsa-miR-509-3-5p, hsa-miR-509-5p, hsa-miR-510-5p, hsa-miR-512-3p, hsa-miR-512-5p, hsa-miR-513a-3p, hsa-miR-513a-5p, hsa-miR-513c-3p, hsa-miR-516a-3p, hsa-miR-516b-3p, hsa-miR-516b-5p, hsa-miR-5186, hsa-miR-5189-5p, hsa-miR-518a-5p, hsa-miR-5192, hsa-miR-5194, hsa-miR-5195-5p, hsa-miR-5196-3p, hsa-miR-5196-5p, hsa-miR-5197-3p, hsa-miR-519a-3p, hsa-miR-519b-3p, hsa-miR-519c-3p, hsa-miR-519d-3p,
hsa-miR-519d-5p, hsa-miR-520a-3p, hsa-miR-520a-5p, hsa-miR-520b-3p, hsa-miR-520c-3p, hsa-miR-520d-3p, hsa-miR-520e-3p, hsa-miR-520f-3p, hsa-miR-520g-3p, hsa-miR-520h, hsa-miR-522-3p, hsa-miR-525-5p, hsa-miR-526b-3p, hsa-miR-526b-5p, hsa-miR-527, hsa-miR-532-3p, hsa-miR-541-3p, hsa-miR-544a, hsa-miR-545-5p, hsa-miR-548a-3p, hsa-miR-548a-5p, hsa-miR-548ab, hsa-miR-548ad-5p, hsa-miR-548ae-3p, hsa-miR-548ae-5p,
hsa-miR-548ah-3p, hsa-miR-548ah-5p, hsa-miR-548aj-3p, hsa-miR-548aj-5p, hsa-miR-548ak, hsa-miR-548am-3p, hsa-miR-548am-5p, hsa-miR-548ap-5p, hsa-miR-548aq-3p, hsa-miR-548aq-5p, hsa-miR-548ar-3p, hsa-miR-548ar-5p, hsa-miR-548as-5p, hsa-miR-548au-5p, hsa-miR-548av-3p, hsa-miR-548aw, hsa-miR-548ay-5p, hsa-miR-548az-3p, hsa-miR-548az-5p, hsa-miR-548b-5p, hsa-miR-548bb-5p, hsa-miR-548c-3p, hsa-miR-548c-5p, hsa-miR-548d-5p, hsa-miR-548e-3p,
hsa-miR-548e-5p, hsa-miR-548f-3p, hsa-miR-548f-5p, hsa-miR-548g-5p, hsa-miR-548h-5p, hsa-miR-548i, hsa-miR-548j-3p, hsa-miR-548j-5p, hsa-miR-548n, hsa-miR-548o-5p, hsa-miR-548q, hsa-miR-548s, hsa-miR-548t-5p, hsa-miR-548w, hsa-miR-548x-3p, hsa-miR-548x-5p, hsa-miR-548y, hsa-miR-552-3p, hsa-miR-555, hsa-miR-5571-5p, hsa-miR-5572, hsa-miR-5579-3p, hsa-miR-558, hsa-miR-5583-5p, hsa-miR-5586-3p,
hsa-miR-5587-5p, hsa-miR-5588-3p, hsa-miR-5589-5p, hsa-miR-559, hsa-miR-567, hsa-miR-5681a, hsa-miR-5684, hsa-miR-5687, hsa-miR-5688, hsa-miR-5690, hsa-miR-5691, hsa-miR-5692a, hsa-miR-5693, hsa-miR-5694, hsa-miR-5696, hsa-miR-5698, hsa-miR-5699-5p, hsa-miR-570-3p, hsa-miR-5702, hsa-miR-5706, hsa-miR-571, hsa-miR-573, hsa-miR-574-5p, hsa-miR-576-3p, hsa-miR-576-5p,
hsa-miR-577, hsa-miR-578, hsa-miR-5787, hsa-miR-579-3p, hsa-miR-582-5p, hsa-miR-584-5p, hsa-miR-589-3p, hsa-miR-590-3p, hsa-miR-590-5p, hsa-miR-592, hsa-miR-597-5p, hsa-miR-605-3p, hsa-miR-607, hsa-miR-6073, hsa-miR-6077, hsa-miR-608, hsa-miR-6082, hsa-miR-6086, hsa-miR-6088, hsa-miR-609, hsa-miR-612, hsa-miR-6127, hsa-miR-6128, hsa-miR-6129, hsa-miR-613,
hsa-miR-6130, hsa-miR-6132, hsa-miR-6133, hsa-miR-6134, hsa-miR-615-3p, hsa-miR-615-5p, hsa-miR-616-5p, hsa-miR-6165, hsa-miR-618, hsa-miR-619-5p, hsa-miR-620, hsa-miR-625-5p, hsa-miR-627-3p, hsa-miR-629-3p, hsa-miR-630, hsa-miR-635, hsa-miR-636, hsa-miR-637, hsa-miR-638, hsa-miR-644a, hsa-miR-645, hsa-miR-646, hsa-miR-6499-3p, hsa-miR-6499-5p, hsa-miR-650,
hsa-miR-6500-3p, hsa-miR-6501-3p, hsa-miR-6501-5p, hsa-miR-6504-3p, hsa-miR-6504-5p, hsa-miR-6505-5p, hsa-miR-6506-5p, hsa-miR-6507-3p, hsa-miR-6507-5p, hsa-miR-651-3p, hsa-miR-6510-5p, hsa-miR-6511a-5p, hsa-miR-6511b-5p, hsa-miR-6513-5p, hsa-miR-6514-3p, hsa-miR-6514-5p, hsa-miR-6515-3p, hsa-miR-6515-5p, hsa-miR-6516-5p, hsa-miR-653-5p, hsa-miR-654-5p, hsa-miR-655-5p, hsa-miR-656-3p, hsa-miR-657, hsa-miR-658,
hsa-miR-659-3p, hsa-miR-660-5p, hsa-miR-661, hsa-miR-663a, hsa-miR-664a-3p, hsa-miR-664b-3p, hsa-miR-665, hsa-miR-6716-5p, hsa-miR-6719-3p, hsa-miR-6721-5p, hsa-miR-6722-3p, hsa-miR-6727-3p, hsa-miR-6730-3p, hsa-miR-6730-5p, hsa-miR-6731-5p, hsa-miR-6734-3p, hsa-miR-6734-5p, hsa-miR-6736-3p, hsa-miR-6737-5p, hsa-miR-6738-5p, hsa-miR-6739-3p, hsa-miR-6740-5p, hsa-miR-6743-5p, hsa-miR-6744-3p, hsa-miR-6745,
hsa-miR-6746-5p, hsa-miR-6747-3p, hsa-miR-6747-5p, hsa-miR-6748-5p, hsa-miR-6749-3p, hsa-miR-675-5p, hsa-miR-6751-5p, hsa-miR-6752-5p, hsa-miR-6754-3p, hsa-miR-6754-5p, hsa-miR-6755-5p, hsa-miR-6756-5p, hsa-miR-6757-3p, hsa-miR-6758-5p, hsa-miR-6759-5p, hsa-miR-6760-5p, hsa-miR-6761-5p, hsa-miR-6763-5p, hsa-miR-6765-3p, hsa-miR-6766-5p, hsa-miR-6768-3p, hsa-miR-6768-5p, hsa-miR-6769a-5p, hsa-miR-6769b-3p, hsa-miR-6769b-5p,
hsa-miR-6770-5p, hsa-miR-6771-3p, hsa-miR-6771-5p, hsa-miR-6772-5p, hsa-miR-6773-3p, hsa-miR-6774-3p, hsa-miR-6774-5p, hsa-miR-6776-3p, hsa-miR-6776-5p, hsa-miR-6778-3p, hsa-miR-6779-5p, hsa-miR-6780a-5p, hsa-miR-6781-5p, hsa-miR-6783-3p, hsa-miR-6785-5p, hsa-miR-6786-3p, hsa-miR-6787-5p, hsa-miR-6788-5p, hsa-miR-6792-3p, hsa-miR-6794-5p, hsa-miR-6795-5p, hsa-miR-6796-5p, hsa-miR-6797-5p, hsa-miR-6798-5p, hsa-miR-6799-5p,
hsa-miR-6800-3p, hsa-miR-6801-5p, hsa-miR-6803-5p, hsa-miR-6804-5p, hsa-miR-6805-3p, hsa-miR-6807-3p, hsa-miR-6807-5p, hsa-miR-6808-5p, hsa-miR-6809-3p, hsa-miR-6809-5p, hsa-miR-6811-3p, hsa-miR-6811-5p, hsa-miR-6812-5p, hsa-miR-6815-3p, hsa-miR-6816-5p, hsa-miR-6819-5p, hsa-miR-6820-3p, hsa-miR-6821-5p, hsa-miR-6825-5p, hsa-miR-6826-5p, hsa-miR-6827-3p, hsa-miR-6827-5p, hsa-miR-6831-5p, hsa-miR-6832-3p, hsa-miR-6834-5p,
hsa-miR-6835-3p, hsa-miR-6836-5p, hsa-miR-6837-3p, hsa-miR-6838-3p, hsa-miR-6838-5p, hsa-miR-6842-3p, hsa-miR-6842-5p, hsa-miR-6845-3p, hsa-miR-6847-3p, hsa-miR-6847-5p, hsa-miR-6849-3p, hsa-miR-6851-5p, hsa-miR-6852-5p, hsa-miR-6853-3p, hsa-miR-6854-5p, hsa-miR-6855-5p, hsa-miR-6856-5p, hsa-miR-6859-5p, hsa-miR-6860, hsa-miR-6864-3p, hsa-miR-6865-3p, hsa-miR-6866-5p, hsa-miR-6867-3p, hsa-miR-6867-5p, hsa-miR-6868-3p,
hsa-miR-6869-5p, hsa-miR-6870-3p, hsa-miR-6870-5p, hsa-miR-6871-3p, hsa-miR-6873-5p, hsa-miR-6875-5p, hsa-miR-6876-5p, hsa-miR-6877-5p, hsa-miR-6878-5p, hsa-miR-6880-5p, hsa-miR-6882-3p, hsa-miR-6883-5p, hsa-miR-6884-5p, hsa-miR-6885-3p, hsa-miR-6885-5p, hsa-miR-6887-5p, hsa-miR-6888-5p, hsa-miR-6892-5p, hsa-miR-6893-3p, hsa-miR-6893-5p, hsa-miR-6894-3p, hsa-miR-6894-5p, hsa-miR-7-5p, hsa-miR-7106-5p, hsa-miR-7107-5p,
hsa-miR-7109-5p, hsa-miR-7110-3p, hsa-miR-7110-5p, hsa-miR-7111-3p, hsa-miR-7111-5p, hsa-miR-7113-3p, hsa-miR-7150, hsa-miR-7151-3p, hsa-miR-7154-3p, hsa-miR-7155-3p, hsa-miR-7156-3p, hsa-miR-7157-5p, hsa-miR-7158-3p, hsa-miR-7160-5p, hsa-miR-7162-5p, hsa-miR-744-3p, hsa-miR-744-5p, hsa-miR-758-5p, hsa-miR-759, hsa-miR-760, hsa-miR-764, hsa-miR-765, hsa-miR-766-5p, hsa-miR-767-3p, hsa-miR-767-5p,
hsa-miR-769-3p, hsa-miR-7703, hsa-miR-7705, hsa-miR-7845-5p, hsa-miR-7847-3p, hsa-miR-7853-5p, hsa-miR-7974, hsa-miR-7977, hsa-miR-8052, hsa-miR-8055, hsa-miR-8061, hsa-miR-8063, hsa-miR-8064, hsa-miR-8065, hsa-miR-8068, hsa-miR-8073, hsa-miR-8076, hsa-miR-8080, hsa-miR-8082, hsa-miR-8083, hsa-miR-8085, hsa-miR-8087, hsa-miR-8485, hsa-miR-873-3p, hsa-miR-873-5p,
hsa-miR-874-3p, hsa-miR-875-3p, hsa-miR-877-3p, hsa-miR-877-5p, hsa-miR-887-5p, hsa-miR-888-3p, hsa-miR-889-3p, hsa-miR-891a-3p, hsa-miR-891a-5p, hsa-miR-892c-5p, hsa-miR-9-5p, hsa-miR-921, hsa-miR-922, hsa-miR-924, hsa-miR-92a-1-5p, hsa-miR-92a-2-5p, hsa-miR-92a-3p, hsa-miR-92b-3p, hsa-miR-92b-5p, hsa-miR-93-5p, hsa-miR-935, hsa-miR-936, hsa-miR-937-5p, hsa-miR-939-3p, hsa-miR-939-5p,
hsa-miR-940, hsa-miR-95-5p, hsa-miR-9500, hsa-miR-96-5p, hsa-miR-98-3p, hsa-miR-98-5p, hsa-miR-99a-5p
